GO term: intracellular sterol transport
Species: Xenopus tropicalis
Database: Gene Ontology annotations
Description: The directed movement of sterols within cells.
Identifier: GO:0032366
Parent terms: is a sterol transport; is a intracellular lipid transport
Child terms with annotated genes: intracellular cholesterol transport (7)
Aspect: biological process
Evidence codes: IBA biological aspect of ancestor; IEA electronic annotation

Genes annotated directly (4):
- gramd1a (GRAM domain containing 1A): involved in, IBA
- gramd1c (GRAM domain containing 1C): involved in, IBA
- arv1 (ARV1 homolog, fatty acid homeostasis modulator): acts upstream of or within, IEA
- gramd1b (GRAM domain containing 1B): involved in, IBA

Further genes annotated to more specific terms (7):
- ldlr (low density lipoprotein receptor)
- LOC101733674 (stAR-related lipid transfer protein 4-like)
- npc2 (Niemann-Pick disease, type C2)
- relch (RAB11 binding and LisH)
- star (steroidogenic acute regulatory protein)
- stard4 (StAR related lipid transfer domain containing 4)
- tmem221 (transmembrane protein 221)
